ZNF25 (zinc finger protein 25)
Homo sapiens, ChEA3 tissue library, lymphatic

Content: genes co-expressed with the factor in samples of this tissue

Co-expressed genes (300):
MITF, RGS7BP, TRPC1, ZNF204P, SELP, PDE1A, CYBRD1, NFE2L2, CA11, TPPP3, UBL3, ZNF662, CXCL2, PLN, PDE5A, PTGS2, APOD, IL33, ZMYND11, PMP22, FHL5, CHRDL1, LGALSL, SLC22A2, RCAN2,
LCA5, OLFML1, MPP7, RNF180, SLMAP, ST8SIA6, ANGPTL1, NAALAD2, PLPP3, PHLDB2, LGI4, TMEM47, MFAP4, ZFPM2, EBF2, GLT8D2, SNCG, SBSPON, PDZRN3, CPXM2, RAB23, IER3, IRAG1, SPARCL1, OGN,
CYYR1, ADGRL3, SOCS3, RAPGEF4, CNRIP1, CASQ2, PDLIM3, GSTM5, EDIL3, BMP5, SPEG, OSR2, LHFPL6, PRELP, COX7A1, MYLK, FBLN7, XG, MSRB3, DDR2, RASSF9, C1orf54, ADAM33, VIT, KLF4,
CFL2, ITGA10, ENTREP1, FNIP2, PRKAA2, FAM149A, PTCHD3, NAP1L3, NEXN, SYNPO2, CAP2, FAM180A, ECM2, ROBO3, CPED1, CCN5, FMOD, MFAP5, ANKRD29, SORBS1, ATP1A2, COPS2, RP11-481H12.1, GPRASP1, FHL1,
TGFA, ACKR4, FILIP1L, TNNI3K, NR3C2, NXPH3, PPP1R12B, RERG, FAM229B, LRRC17, CFD, SFRP1, RAB9B, NRN1, DBNDD2, RIPPLY2, CNN1, PDZRN4, PDGFC, DCUN1D4, ACTA2, CFAP36, ABCA8, TCEAL1, GDF10,
CTSK, PRRX1, DSTN, DAB1, C1QTNF7, RAMP3, NPHP3, FAM13C, HEY2, OMD, NTRK3, ABCA10, CXCL14, ZSCAN4, USP53, PLA2G4A, AC003682.17, LMOD1, TMOD1, HLF, DNAJC18, HABP4, CHSY1, TMEM252, BMI1,
MYOCD, CAST, MLF1, RPL9P31, TCEAL3, NFKBIZ, CRYAB, RNF19B, HSPB3, DES, PLA2G5, DYNC1I1, AOC3, TUBAL3, FBXL3, TMEM35A, DCAF12L2, PLCXD3, CPQ, CYP4X1, JAM2, SMIM10, MYOC, GALNT15, EGR1,
CCDC3, GDF3, RAMP2, SDCBP, SNCAIP, HMGB3P10, TMEM43, SBDS, NR1D2, EEIG2, FPGT-TNNI3K, RP11-10G12.1, GARNL3, PID1, DNAJB5, KLF9, SGCE, CYP7A1, RASL12, PPP1R14A, DPYSL3, OLFML3, TCEAL4, RADIL, ERLEC1,
MEOX2, ATF3, PAM, FAM180B, KLF11, FZD7, PPP3CB, TCEAL7, RNASE1, GSTM3, FBLN1, HERC2P9, HMGCLL1, TPM2, IGSF10, PI16, KCNS2, OXGR1, ITGB1BP2, MBNL2, PGM5, FERMT2, DDX59, PALLD, LAPTM4A,
TACR1, CCDC102B, CXCL3, KITLG, PDGFD, ZNF385D, DCN, PCNP, LNP1, CLIC2, PARD3B, NEK7, MAGEH1, PHYHIP, CCL8, SLC35A1, NMNAT2, SGK1, RAP1A, HEXIM1, HRCT1, PLA1A, FOXP2, MGP, PNCK,
FXYD1, MYOZ1, TMEM167B, PTBP2, SYT15, ABCA9, HSPB2-C11orf52, FGF7, CSRP1, GUCY1A1, SCARA3, NECAB1, MAMDC2, CALD1, DBX2, ARHGAP20, SMOC2, HOXD8, MYLKP1, ANGPTL5, DOK5, VAMP4, C16orf89, WFDC1, RIMKLB,
PALMD, TPM1, ACTG2, ADCY5, ANO1, TSPAN7, ZFYVE21, ADAMTS3, FKBP7, GEM, PCDHB16, CSRNP2, CPE, SSH1, EDNRA, MAOB, SGCD, TENT5B, DTNA, JPH2, HAS3, FILIP1, VEGFD, SOX7, TRIB1
